DIHYDREXIDINE
Homo sapiens, DSigDB

Evidence: Therapeutic Target Database

Inhibitor (4):
- DRD1 (dopamine receptor D1)
- DRD3 (dopamine receptor D3)
- DRD4 (dopamine receptor D4)
- DRD5 (dopamine receptor D5)
